proximal renal vesicle
Mus musculus, Alliance of Genome Resources curated wild-type expression

Identifier: EMAPA:31549
Parent terms: part of renal vesicle
Aspect: anatomical structure

Genes expressed here (23):
- Bach2os (BTB and CNC homology 2, opposite strand): (TS23, RNA in situ)
- Ccdc86 (coiled-coil domain containing 86): (TS23, RNA in situ)
- Ccnd1 (cyclin D1): (TS23, RNA in situ)
- Cdh4 (cadherin 4): (TS27, RNA in situ) PMID:21963425; (TS23, RNA in situ) PMID:21963425
- Cdh6 (cadherin 6): (TS23, RNA in situ)
- Dusp6 (dual specificity phosphatase 6): (TS23, RNA in situ)
- Elavl1 (ELAV like RNA binding protein 1): (TS23, RNA in situ)
- Emx2 (empty spiracles homeobox 2): (TS23, RNA in situ)
- Eya4 (EYA transcriptional coactivator and phosphatase 4): (TS23, RNA in situ)
- Foxc2 (forkhead box C2): (TS23, immunohistochemistry) PMID:29449451
- Heyl (hairy/enhancer-of-split related with YRPW motif-like): (TS23, RNA in situ)
- Id3 (inhibitor of DNA binding 3): (TS23, RNA in situ)
- Lhx1 (LIM homeobox protein 1): (TS23, RNA in situ)
- Ltbp1 (latent transforming growth factor beta binding protein 1): (TS23, RNA in situ)
- Pax2 (paired box 2): (TS23, immunohistochemistry) PMID:29449451; (TS23, immunohistochemistry)
- Pax8 (paired box 8): (TS23, immunohistochemistry) PMID:29449451; (TS23, RNA in situ)
- Sall1 (spalt like transcription factor 1): (TS23, RNA in situ)
- Six2 (sine oculis-related homeobox 2): (TS23, immunohistochemistry); (TS27, immunohistochemistry)
- Sncaip (synuclein, alpha interacting protein (synphilin)): (TS23, RNA in situ)
- Sox9 (SRY (sex determining region Y)-box 9): (TS27, RNA in situ)
- Tmem100 (transmembrane protein 100): (TS27, RNA in situ); (TS27, RNA in situ) PMID:21963425; 1 more
- Wnt4 (WNT family member 4): (TS23, RNA in situ) PMID:21963425; (TS27, RNA in situ) PMID:21963425; 1 more
- Wt1 (WT1 transcription factor): (TS27, RNA in situ); (TS27, RNA in situ) PMID:21963425; 5 more
